# hsa-miR-16

Organism: Homo sapiens
Source: Harmonizome dataset TargetScan Predicted Conserved microRNA Targets
Set type: microRNA
Association: target gene-microRNA associations predicted using conserved miRNA seed sequences
Measurement: association by computational motif search

Genes (1260):
SEL1L3, CD28, AQP11, FZD10, HELZ, CBX2, YRDC, KIF21A, PRDM4, SMAD7, ASH1L, PIP4P2, GALNT13, KCNK10, FGF2, VEGFA, TENM2, STK33, TMC7, NAPG, KIF23, ZBTB34, CCNE1, PLAG1, RBM6,
SIRT4, SLC20A2, PEX13, TMEM100, ATXN2, WNT3A, ATXN7L2, N4BP1, USP25, BTAF1, RS1, PHKA1, CFAP45, PTH, SYT10, LSM11, ZMYM2, RIC1, MGAT4A, CD2AP, MOB4, EPHA7, KDSR, POLR3F, GLT1D1,
HSPE1-MOB4, ZNF622, SALL1, DCLK1, TMEM74B, OMG, EMC4, KLHDC8B, CDK17, SMURF1, ZBTB39, RPS6KA6, C1orf21, C12orf76, KATNAL1, SLC35G1, SON, SYDE2, WIPI2, RBM12, LINC01565, TNFSF13B, DMTF1, CDC37L1, NHLRC2,
SLC11A2, CHEK1, SIPA1L2, SKIL, GPR63, CAPZA2, CBX4, DCAF8, PSMD7, ARHGAP20, DYNC1LI2, RREB1, PISD, STOX2, LAMP2, UBR3, P3H2, XPO7, EYA1, CACUL1, NLRX1, MYLK, ZNF691, FBXW7, SLC2A14,
RSPO3, PPP1R11, RUNDC3B, RAB9B, YTHDC1, MBNL2, ST8SIA3, DESI1, OSCP1, KIF5A, MED26, SLC2A3, UBE4B, CLDN12, CPEB3, CPEB2, FUBP1, ATP7A, RIMKLB, ETFRF1, WNK3, MKNK1, CDCA4, ARPP19, RASGEF1B,
GHR, FAM81A, SETD3, CLCN4, PLSCR4, AKT3, IRAK2, YOD1, TRIM35, ALOX12, SEPTIN2, WEE1, MEOX2, TVP23C, SGK1, MTMR3, SNRK, GSTCD, SRPRA, MIGA1, WBP11, PHF19, MYO5A, TMEM255A, FERMT2,
LRRK1, ZNRF2, RSBN1, RECK, ZHX3, PDCD11, SOBP, ODAPH, MYRIP, ACTR2, NISCH, EML6, IKBKB, TLE4, PLEKHA5, STYX, FBXO21, DDX3Y, VPS33B, LARGE2, MYB, ZNF449, PRRC2C, HOXA10, SYT4,
RBM24, C2orf42, CYP26B1, KCNN4, ISLR, TM7SF3, SLC13A3, B4GALT1, AKAP11, TARBP2, IPO7, NOS1, PIK3R1, COL12A1, MAFK, MAP2K1, PLPP1, DYRK1B, E2F7, GLS2, GOLGA1, PTPRR, BTRC, CCNT2, GAREM1,
ESRP2, SOCS6, NDP, PRKAR2A, WNT4, TSPYL2, YWHAH, LRP2, STK38L, UBQLNL, DENND4A, IHH, CBFA2T3, FGF18, CDC42SE2, HTR4, SETD1B, SNX16, HIGD1A, CDK5R1, SCN8A, PCGF5, PCDH9, TRAM1, RAF1,
ATXN7L1, SCOC, RBBP6, PLEKHA1, DDX3X, ANO3, CNNM2, COBLL1, HSPA4L, USP15, FASN, HSPG2, RARB, SYPL1, TBPL1, PIP4P1, SLC7A2, PAFAH1B2, BDNF, SLC39A10, TCAIM, SPEN, ELK4, GFAP, LURAP1,
MYT1L, ATP13A3, FNTA, STXBP3, SLC12A2, TBC1D9, KIF5C, NEBL, COL24A1, CC2D1B, USP3, SYT3, TRABD2B, ARL3, DCTN5, RELN, RNF125, SALL4, ZNF362, PAG1, ALAD, FNIP2, LRIG1, SESN1, SUCO,
PLXNA4, HECTD4, VPS4A, SVEP1, TAB3, SLC9A8, GABARAPL1, NYNRIN, PPM1A, LMTK1, CEP85L, PABIR2, PPP6C, FAM91A1, SLC4A4, PLRG1, PWWP2B, BPIFA1, BAG5, PAQR3, NSG1, STRADB, ZC2HC1A, FAT4, GRM7,
ELMOD1, RASSF8, WWC1, ZCCHC3, ASNSD1, E2F3, TBP, PTPRD, LRP1B, SLC9A6, MOB3B, TRIP11, PDIK1L, KL, DPY19L4, NOTCH2, TMEM33, ARL2, LRP6, TFAP2D, CASK, CASR, SH3GL2, SYNDIG1, RNF138,
ETNK1, HMGA1, SEMA6D, RAB9A, TGFBR3, SEMA3D, SERBP1, SPAG7, SLC41A2, USP42, GRAMD2B, EIF4B, ITGA2, UBE2J1, SNCG, SSR1, SEH1L, LRRFIP2, MIPOL1, DNAJB4, AGPAT3, OTOGL, EIF3A, MAP3K21, PFKFB4,
GCC2, ARPP21, ESPN, RAP2C, RAD23B, RCOR3, ZSWIM3, HOXC8, SEMA3A, RBMS1, MINDY2, PTCH1, PDK4, PCDH17, AMOTL1, SPTBN2, ZNF654, SYS1, AXIN2, LATS2, PNISR, ATG14, ZBTB44, ZBTB46, PPFIA2,
RNF217, FLT3, CERT1, PDCD6IP, UBN2, PHACTR2, AMER1, NAPEPLD, JARID2, USP19, SMIM13, COPS2, SKI, PCMT1, ZNRF3, ACOX1, PHC3, HTR2A, RORA, PAPPA, SPTLC1, KCTD8, EGLN1, UBE2Q1, CLCN5,
CHD6, HEPHL1, CRIM1, RIPOR2, GLUD1, KALRN, EIF2B5, PPM1D, PANK1, YAP1, PTHLH, IL15, KPNA3, EVI5, RNF41, MN1, AKAP12, GNAI3, COG5, COP1, PNPLA6, ADGRL2, TPPP3, CSRNP1, GNA12,
G0S2, ACVR2B, PTPN3, M6PR, SCAI, ADAMTSL3, BCL7A, CD163, ADAMTS5, ZCCHC2, SOX6, VEGFD, AGK, RAB11FIP2, C1QL3, ACSL4, ASPNAT, KRTAP11-1, UNC5B, SOS2, GPN1, PCBP4, AEBP2, MAP3K13, CMC4,
EPB41L4B, SCAF11, GOLT1B, ARMCX2, GATAD2B, CDC27, KCTD1, EYA4, EN2, FGF7, FNDC3B, DCP1A, G2E3, PLPP3, CYLD, NUP50, ZDHHC14, TVP23B, PPIL4, AMOT, SLC1A2, AHCYL2, CCDC178, DENND2C, YWHAQ,
RFLNB, UBL3, FZD6, AK4, ARHGEF9, PYM1, TLK1, ANKRD34C, SLC30A4, ENAH, CHORDC1, IDH3A, HCN1, GPATCH8, MON1B, TSPAN5, FCHSD2, BFAR, AP2A1, ZNF367, SYTL2, CDC23, DYRK2, FAM110C, NAA15,
SELENOI, LITAF, CDC42, NCOR2, LMAN2L, TNRC6B, RNF213, TMEM41B, CHIC1, KANK1, DCAF10, GALNT1, TCF3, WSB1, RPS6KA3, IRS1, SEMA5B, SPOCK3, CUL2, CARM1, PABIR1, KBTBD2, WAPL, LRRN3, HAPSTR1,
SWAP70, TMCC1, CMPK1, DSEL, LRIG2, FGF9, LCORL, HECTD1, DCUN1D4, MARCHF5, MNT, ZBTB9, TRANK1, UNC80, SIDT2, TUBA1A, CRKL, LRRC15, TAF7L, GRB10, DZIP1, VAMP1, RTN4, SUZ12, PTPRM,
ANKIB1, KCNAB1, UBE4A, NBR1, GORASP2, PRPS2, CHAC1, MARCHF4, BORCS6, BTLA, CD164, CHRNE, ZMAT3, CCDC88C, CCND1, PCDHAC2, PCDHAC1, UBXN10, MAP3K20, PCDHA10, PCDHA11, PCDHA12, PCDHA13, ENTPD7, NUP210,
DLL1, ESRP1, SMAD5, ZKSCAN1, AGO4, SLC24A1, STARD13, CDC14B, DENND6A, CHD2, HAS2, IRS2, ZBTB41, BACE1, TRIM36, PCDHA2, PCDHA3, PCDHA1, PCDHA6, PCDHA7, PCDHA4, PCDHA5, PCDHA8, PCDHA9, NXPE3,
EXOC3L2, ADORA2A, SH2D2A, STX17, PHIP, FKBP1A, RIF1, TRAK1, IST1, RICTOR, SIAH1, VPS26C, IL10RA, HMGA2, CHD7, SLC35B2, SINHCAF, ZNF518B, ATP1B4, PAX7, MOCS1, PRSS12, HNRNPA2B1, RNF183, BMPR1A,
MYLK4, FRYL, WWP1, CAMSAP1, GALNT7, NRG1, CSMD1, ABCF1, PID1, GAN, SORT1, PI4K2B, PDK3, CHP1, FAM135A, TTC14, ZC3H6, TLL1, ARHGAP42, RNF111, FOXO1, PRKG1, SCN3A, SYNRG, PLA2G15,
CNOT6L, TACC1, FGFR1, LCA5, PRPF38A, CNIH3, DCAF5, NAA25, C8orf58, C11orf68, CCDC28A, KCNK15, SLC25A22, PNRC2, SFXN1, PLAGL1, EDA, ARL5B, POP4, TRIM37, ZNF275, ABL2, KPNA4, PIP4K2C, ANKRD13B,
PURA, SMURF2, ZBTB43, RTL3, MAMSTR, CCDC126, TAF15, SRPK1, CAPN6, IGF2R, MYADM, CNTNAP1, SOWAHC, ESRRA, NXPH1, FHIP2A, PEX5, IRF4, PHLPP2, ANLN, FAM133B, KDR, RAD9A, CDC42EP2, MAP4,
OCRL, IRF2BP1, STK38, DLL4, VAMP8, UNC13A, WDR82, MYBL1, CSDE1, MTFR1L, ZNF423, COPS7B, INSR, RUNX1T1, ACVR2A, CDC25A, HMBOX1, SNX13, DRP2, PRKAB2, DCUN1D5, DIXDC1, THUMPD1, EDAR, OTUD4,
GTF2H5, FCHSD1, KBTBD4, SNX33, USP31, TLCD2, IPPK, KRTAP4-4, ZBTB33, GABPA, PPT2, TTL, SLC25A43, ATG9A, NFE2L1, ATP2B3, SRP72, SHROOM3, PDPR, DENND1B, ZDHHC22, POM121, SLITRK6, SFXN3, POM121C,
PPP2R5C, ISOC1, ARHGAP5, CREBZF, PRR11, RAB3D, ZFHX4, SHOC2, RAB40B, KIAA1549, PBX3, CD69, VAMP7, FSD1, PDIA6, ESRRG, MLH3, FOSL1, SUMO3, KCNQ5, PIM1, GGA3, PAM, PCM1, BAG4,
ANGEL1, PLXNA2, PARD6B, C1orf226, KATNB1, ADAMTS1, MBD1, ATF7IP2, PPM1H, HOXA3, CSRNP2, DRD1, BCL2L2, ABTB2, PDCD4, SETD6, ARHGAP35, GLCE, MAPRE1, CAMKV, SYNJ1, GRK2, RASSF5, PLXNB1, WASL,
MIB1, LAMTOR3, SCN4B, EPHA1, TEX19, TASP1, CTDSPL, PIEZO1, DOLPP1, SOX5, TRIM66, ZYX, SLC24A3, CDC25B, ANKRD34A, QKI, TMEM245, HOXC11, CXCL10, EIF4E, RBM20, VTI1A, HPSE2, LHFPL4, UBFD1,
TBC1D2B, MMD, TIMM10B, RPRD2, TMEM87B, NFRKB, ADAMTS18, BSDC1, DNAJA2, PARM1, CCDC85C, FYRD1, NF1, CRTC3, LIPE, TGIF2, WNT7A, NOL4L, OTX1, ENTREP3, NAV1, NFATC3, DNAL1, ASB7, C2orf72,
HNRNPA1, SLC4A7, MAPK1IP1L, KIF3B, CTNNBIP1, SMYD4, RASL12, IRF2BPL, TMEM121B, LAMC1, ELMO2, HTRA2, RNF144B, ABI2, ADNP2, PMM1, TBC1D20, AP1S3, SLC43A1, NR2C2, C5orf63, REXO1, PPP2R1A, CDV3, FBXO17,
SOS1, AGAP3, TMEM178B, HDGF, PIK3C2A, GPAT4, XPR1, TOMM20, SNX1, CCNJL, HPCAL4, CLDN2, POU2F1, BHLHE41, LY6E, BTG2, ZNF831, CAB39, ITGA10, TEAD1, FAM219A, RIC8A, TMEM250, JPH1, PAFAH1B1,
MSL1, MAP3K4, NKD1, GPR153, CCNYL1, PUF60, STXBP1, FRY, RELT, TMEM135, SUPT16H, SMAD3, TXNIP, ZNF532, PURB, PLEKHH1, BCR, TMEM248, SMAP2, CARD10, MTMR4, TBL1XR1, PODXL, SAMD4A, PLCD1,
PDAP1, ARMH3, EXTL3, ZNF697, ZC3H11A, ARHGDIA, ZNF436, KCNC4, GPR88, AHNAK2, SMPD1, OGT, MIDEAS, DMTN, MYO1C, CCN4, RAB43, ATP2B2, TFAP4, ADGRL1, AMMECR1, DCAF7, WDR47, CNKSR2, ADGRA2,
BPTF, KIF1B, ELL, SLC6A4, RHOBTB2, SEPTIN11, USP12, FGF1, SLC4A8, NRARP, SMYD5, RBMS3, FBXO27, CCND2, COPS7A, TMEM154, FZD4, SLC5A3, VPS37C, MED1, ACSL1, FBXO10, IGF1, EMX1, DNAJC16,
KIF1C, CNN1, ARHGAP32, RNF43, MAK, NCKIPSD, SPRYD3, MAP7, PPP6R2, TMEM87A, EZH1, ERLIN2, LCOR, ABCG4, RAB4B, CLOCK, ANKS1A, PHF20, HIPK2, WNT5B, AMIGO3, FAM199X, DDX54, SFTPB, ASPH,
SLC22A17, CYB561A3, VAT1, CAPRIN1, RIMS3, PHLDA3, TNFAIP1, KSR1, KHNYN, TXLNG, PTPRJ, RANBP3, CCND3, USP2, NRP2, NLGN1, GIT1, MAP3K9, BACH2, TSC22D3, SNTB2, SPSB4, PELI2, HOXC13, PEDS1-UBE2V1,
CPD, NCS1, UBE2V1, APLN, CX3CL1, ARFGAP2, PAK2, STXBP5, DLST, RAPGEF2, CDCA7L, EGLN2, SLC39A9, SYDE1, ADGRB1, STX1A, ZFHX3, NFS1, MMP24, SBNO1, NUAK1, CDS2, MAP1A, EPB41L1, SPRED1,
ACTR1A, SENP5, LDOC1, TFEC, BAZ2A, SLC36A1, STIM1, FBXL20, DIAPH1, RAB8B, ATP6V1B2, PPM1E, IGF1R, TXN2, SHROOM4, KLC2, PPIH, CLUH, LIMS1, KCNJ11, MINK1, RASSF2, UQCC1, GSE1, ZNF609,
CNIH2, GRIN1, ELL2, ETV1, IL2RB, CACNB1, DICER1, PPFIA3, ATXN7L3, VMA21, PRKCD, CRACR2B, ALX4, CALU, NECTIN1, FRS2, TYRO3, CREB5, RETREG2, ISY1-RAB43, USP14, RUBCN, GATAD2A, DHDDS, TFCP2L1,
LYPLA2, U2SURP, KMT2C, SCMH1, UBAP1, UNG, CREBRF, CALM1, AFF4, IP6K1, GRK3, EXOC5, CDK12, PAK5, HR, LMOD1, BAIAP2, PPP1R3F, XPO4, DEF8, LUZP1, GIGYF1, TRIP10, PIM3, RAPGEF1,
INSYN2A, VAPB, EFNB2, SESTD1, GTPBP1, PI4KB, IPO9, CTIF, TNFSF9, ATG13, BCL9L, SIDT1, KLHL15, FBXO33, ERC2, RAPGEFL1, ERG28, SLC35A4, PTCH2, NUFIP2, GABRE, FADS6, ZFAND5, CHD5, CHD9,
PKDCC, KY, VAV2, KRAS, A1CF, SH3BGRL2, KMT2A, TMEM170B, GPC6, OSTM1, ZER1, SPRY4, MLLT6, WSCD1, RNF24, CRAMP1, KLHL18, PSKH1, GNA13, DHTKD1, CEP68, FURIN, LIN28A, NPAS3, TSPAN9,
RGMA, ATXN1L, AGO1, PGM2L1, STRN, STRBP, SLC7A1, KPNA1, IL36RN, LRRC58, HMGXB4, TAOK1, ILDR2, UTP25, TRAF3, KCNE4, WDTC1, UHMK1, BCL2, ZC3H12B, NECTIN2, FKBP5, CBX5, CEP350, ARL10,
CTDSP2, BICDL1, AREL1, PSME3, NUCB1, SPRY3, ZNF652, ANKRD33B, SESN2, KCNJ2, CASKIN1, CASZ1, AMMECR1L, EIF5A2, CCDC6, CLEC16A, PRTG, DEDD, SIX4, FOXK1, TNPO1, FHDC1, TET3, NMNAT2, PTGR3,
NFIC, CLSPN, AGFG2, PRELP, YIPF6, ZNF629, PHF21A, PAX2, RAB11FIP5, TRIM2, FOXP2, TFDP2, CLASP1, CACNA1E, ACACA, ARHGAP26, SUSD6, NEURL1B, LDLRAD4, TSC1, ANKRD40, RLIM, HTR2C, ATXN7L3B, TRAF6,
DLGAP2, LPP, ONECUT2, NDOR1, KMT2D, FIGNL2, SGCD, MRAS, FMNL3, CDK6

Link: http://www.targetscan.org/cgi-bin/targetscan/vert_70/targetscan.cgi?mirg=hsa-miR-16
